Curated Gene Ontology annotations of one organism
Evidence codes: EXP inferred from experiment; IDA direct assay; IMP mutant phenotype; IPI physical interaction; ISS sequence or structural similarity

glycolytic process (biological process, GO:0006096)
- gapA (Glyceraldehyde-3-phosphate dehydrogenase): involved in, ISS PMID:15288930

regulation of protein stability (biological process, GO:0031647)
- gtfB (UDP-N-acetylglucosamine--peptide N-acetylglucosaminyltransferase stabilizing protein GtfB): involved in, IMP PMID:21862581

NAD binding (molecular function, GO:0051287)
- gapA: enables, ISS PMID:15288930

glyceraldehyde-3-phosphate dehydrogenase (NAD+) (phosphorylating) activity (molecular function, GO:0004365)
- gapA: enables, ISS PMID:15288930

glycosyltransferase activity (molecular function, GO:0016757)
- gtfA (UDP-N-acetylglucosamine--peptide N-acetylglucosaminyltransferase GtfA subunit): enables, IDA PMID:21862581

identical protein binding (molecular function, GO:0042802)
- gapA: enables, IPI with UniProtKB:Q9ALW2 PMID:27875551
- repB (Replication protein RepB): enables, IPI with UniProtKB:P13921 PMID:19440202

phosphatase activity (molecular function, GO:0016791)
- stp1 (protein-serine/threonine phosphatase): enables, IDA PMID:12562757

phosphoprotein phosphatase activity (molecular function, GO:0004721)
- stk1 (Serine/threonine-protein kinase StkP): enables, IDA PMID:15882424

protein binding (molecular function, GO:0005515)
- asp1 (Asp1): enables, IPI with UniProtKB:Q3S2Y3 PMID:21965576; enables, IPI with UniProtKB:Q3S2Y4 PMID:21965576
- asp3 (Asp3): enables, IPI with UniProtKB:Q3S2Y6 PMID:21965576
- secA2 (Protein translocase subunit SecA): enables, IPI with UniProtKB:Q3S2Y6 PMID:21965576

protein serine/threonine kinase activity (molecular function, GO:0004674)
- stk1: enables, IDA PMID:12562757

sequence-specific DNA binding (molecular function, GO:0043565)
- copG (Protein CopG): enables, EXP PMID:9857196

superoxide dismutase activity (molecular function, GO:0004784)
- sodA (Superoxide dismutase [Mn/Fe]): enables, ISS

extracellular region (cellular component, GO:0005576)
- eno (Enolase): located in, EXP PMID:11854208

protein N-acetylglucosaminyltransferase complex (cellular component, GO:0017122)
- gtfA: part of, IDA PMID:21862581
- gtfB: part of, IDA PMID:21862581

protein-DNA complex (cellular component, GO:0032993)
- copG: part of, EXP PMID:9857196

Organism: Streptococcus agalactiae
